# regulation of cholesterol transport

Organism: Homo sapiens
Source: Gene Ontology annotations
Aspect: biological process
Evidence codes: EXP inferred from experiment; IDA direct assay; IMP mutant phenotype; TAS traceable author statement

Any process that modulates the frequency, rate or extent of the directed movement of cholesterol into, out of or within a cell, or between cells, by means of some agent such as a transporter or pore.

Genes annotated directly (7):
- GSK3B (glycogen synthase kinase 3 beta): involved in, IDA PMID:41741634
- OSBPL6 (oxysterol binding protein like 6): involved in, IMP PMID:26941018; EXP PMID:35518199
- APOC1 (apolipoprotein C1): involved in, IDA PMID:15576844
- GSK3A (glycogen synthase kinase 3 alpha): involved in, IDA PMID:41741634
- APOA4 (apolipoprotein A4): involved in, IDA PMID:11940599
- VAPA (VAMP associated protein A): involved in, IDA PMID:41741634
- TSPO (translocator protein): involved in, TAS PMID:16822554

Further genes annotated to more specific terms (74):
ABCA1, ABCA12, ABCA13, ABCA2, ABCA3, ABCA5, ABCA7, ABCA8, ABCB4, ABCG1, ABCG4, ADIPOQ, ANXA2, APOA1, APOA2, APOC2, APOC3, APOE, ARV1, CAV1, CES1, CETP, EEPD1, EGF, GPS2,
LAMTOR1, LDLRAP1, LIPG, LRP1, MAPK3, MIR128-1, MIR130B, MIR144, MIR145, MIR148A, MIR17, MIR185, MIR19B1, MIR206, MIR26A1, MIR27A, MIR27B, MIR301B, MIR302A, MIR33A, MIR33B, MIR613, MIR758, MIR9-1, MIR93,
MPO, NAXE, NFKB1, NFKBIA, NR1H2, NR1H3, NUS1, PCSK9, PLA2G10, PLA2G2A, PLTP, PON1, PPARG, PTCH1, RXRA, SCP2, SHH, SIRT1, SREBF2, TMEM97, TREM2, TTC39B, YJEFN3, ZDHHC8

Identifier: GO:0032374
Parent terms: is a regulation of sterol transport
Regulates: regulates cholesterol transport
Child terms with annotated genes: regulation of cholesterol efflux (57); negative regulation of cholesterol transport (34); positive regulation of cholesterol transport (37); regulation of intracellular cholesterol transport (11); regulation of cholesterol import (6); regulation of reverse cholesterol transport (5)
